GO term: protein localization to cilium
Species: Macaca mulatta
Database: Gene Ontology annotations
Description: A process in which a protein is transported to, or maintained in, a location within a cilium.
Identifier: GO:0061512
Parent terms: is a protein localization to organelle
Child terms with annotated genes: protein localization to non-motile cilium (11); protein localization to motile cilium (3); protein localization to ciliary membrane (11); protein localization to ciliary inversin compartment (1); protein localization to ciliary transition zone (7)
Aspect: biological process
Evidence codes: IBA biological aspect of ancestor; IEA electronic annotation

Genes annotated directly (4):
- BBS4 (Bardet-Biedl syndrome 4): involved in, IEA; IBA
- FAM149B1 (family with sequence similarity 149 member B1): involved in, IBA; IEA
- TTC21B (tetratricopeptide repeat domain 21B): involved in, IEA; IBA
- IFT122 (intraflagellar transport 122): involved in, IEA; IBA

Genes annotated directly: involved in, IEA (17):
RAB11A, ARL6, CEP78, ATP6V1D, IFT140, PDE6D, ASAP1, CRYBG3, EHD1, BBS9, SNX10, IFT56, MICALL1, WDR35, DRC4, RAB11FIP3, DNAAF11

Genes annotated directly: involved in, IBA (6):
- IFT20 (intraflagellar transport 20)
- TTC21A (tetratricopeptide repeat domain 21A)
- TUB (TUB bipartite transcription factor)
- TULP1 (TUB like protein 1)
- TULP2 (TUB like protein 2)
- TULP3 (TUB like protein 3)

Further genes annotated to more specific terms (23):
ARL13B, PCARE, GPR45, ODAD4, GGA1, EXOC7, RABEP1, TMEM107, TCTN1, SPATA7, CC2D2A, MAPK15, BBIP1, NPHP4, TRIP11, TCTN2, INVS, EXOC4, WDR19, BLOC1S6, ARRB2, CFAP58, ARL13A
